# ZNF207 (zinc finger protein 207)

Organism: Homo sapiens
Source: ChEA3 tissue library, adipose
Content: genes co-expressed with the factor in samples of this tissue

Co-expressed genes (300):
ELF2, SON, RABGAP1L, ARFGEF1, ZNF292, ZNF800, XRN1, NIPBL, SMG1, PIAS1, DDX6, RELCH, ELK4, CLASP2, LYST, TRIP12, BRWD3, MED13, RIF1, BRAF, RAPGEF6, MDM4, BLTP1, VPS13C, INO80D,
ARHGAP5, DYRK1A, CDK13, TUT4, HIPK3, N4BP2L2, MKLN1, SMAD4, RSBN1, TRIM33, MACF1, DDHD1, BRWD1, NSD3, UBR5, DGKH, USP34, JMJD1C, SCAF11, CSPP1, MAGI3, ATAD2B, ZNF655, ZNF451, NF1,
NPAT, EMSY, PCM1, BMPR2, VCPIP1, CHD9, SPAG9, CNOT6L, FBXL2, KDM7A, USP9X, PHC3, DOCK4, PCF11, FRYL, NUP153, BDP1, SETX, AEBP2, FMO5, POU2F1, SP4, ATRX, ATF7IP, AFF4,
TRAF6, RALGAPA1, YAF2, FCRL5, TRDMT1, CTDSPL2, KDM5A, KAT6A, KANSL1L, PURB, PIK3CG, MON2, SENP6, MSL2, CFAP69, AGO3, LPP, ARHGAP15, PDS5A, CELF1, PLCXD2, ALPK1, ZDHHC21, TASOR, PPP6R3,
PHF20L1, ZNF107, ZEB2, TRPM7, ICE1, BAZ2B, AKAP9, ITSN2, RANBP2, MAP3K2, GPR155, KMT2E, BCLAF1, NFIB, ANKRD12, AGO1, RALGAPB, VPS13A, AVL9, SYNJ1, OTUD4, SETD5, SGK3, SLFN12L, DICER1,
ZNF471, KMT2C, UBN2, KRIT1, KANSL1, ATG2B, TIGD1, ZNF708, AKAP11, ZBTB10, NFAT5, GVINP1, MBNL1, ZNF264, CHD1, ZFC3H1, MAK, USP45, LRP6, B4GALNT2, KDM4C, HYCC2, WDFY2, ZNF280D, CEP135,
ZC3H14, ARHGEF12, BRD10, BTBD7, GCSAML, DDX50P1, PUM1, SHPRH, LHFPL5, NR2C2, ATM, TOGARAM1, ASH1L, PTPN2, PLEKHA5, ZNF141, RP11-288H12.3, CRYBG3, CPEB3, SCLT1, TPR, SLK, ZBTB37, IQGAP1, AC024560.3,
NCOA2, PAPOLA, PHF3, INPP4A, LATS1, PDS5B, EPC1, MBD5, ZNF621, TRAPPC3L, CLOCK, SMAD2, PALS1, PIKFYVE, DHX36, STAG1, ADAM32, RP11-749H20.3, SP1, TPP2, SYNRG, FBXO15, USF3, ZNF480, CCDC66,
MPV17L, EFHC1, QSER1, CREBRF, MAML2, QKI, CAPS2, CCDC186, VAV3, CCNT2, CEP350, PDE7A, ZBTB34, CCDC169, FAM117B, ZNF493, TSPAN19, ZBTB44, PTBP3, KDM3A, LARP4B, OGT, PWWP2A, ZNF587, SIDT1,
MED13L, KIF1B, PARP8, PPIP5K2, FOXP1, PURA, TMEM161B, RICTOR, ATXN7, GAB1, MCM9, TET2, RESF1, FUBP1, NRDE2, CNTRL, UTRN, XRCC2, LIN54, ASB4, PUS7L, PGBD2, SSBP2, ANGEL2, RBM39,
RORA, RFX3, TMEM106B, ZNF148, ANKRD36B, CHD6, CNOT4, HERC1, CEP162, MBNL2, PTBP2, BIRC6, CCDC171, CPLANE1, HELZ, SP3, HOOK3, YTHDC2, KMT2A, ZNF644, ALMS1, RNF213, PRDM14, ZC3H11A, TECRL,
BTAF1, RBMS3, SCAPER, ZNF429, CEP83, ABCA10, ABCA6, MLH3, QTRT2, CPEB4, ZNF431, ATXN1, ZNF736, MYCBP2, SLC30A4, RP11-484L7.2, PAPOLG, APPL1, BOD1L1, DNM3, ERVW-1, MARCHF6, TRMT10B, CFLAR, CYB5R4
